Organism: Schizosaccharomyces pombe
Source: Gene Ontology annotations
Aspect: biological process
Evidence codes: IBA biological aspect of ancestor; IEA electronic annotation

Genes annotated directly: involved in, IEA (147):
- rpl2001 (60S ribosomal protein eL20)
- rpl26 (60S ribosomal protein uL24)
- rps902 (40S ribosomal protein uS4)
- rps1701 (40S ribosomal protein eS17)
- mrpl16 (mitochondrial 54S ribosomal protein uL16m)
- rps1601 (40S ribosomal protein uS9)
- rpl3602 (60S ribosomal protein L36)
- rpl1603 (60S ribosomal protein uL13)
- rpl13 (60S ribosomal protein eL13)
- rpl1702 (60S ribosomal protein uL22)
- rps29 (40S ribosomal protein uS14)
- rps2601 (40S ribosomal protein eS26)
- rml2 (mitochondrial 54S ribosomal protein uL2m)
- rpl801 (60S ribosomal protein uL2)
- mrpl10 (mitochondrial 54S ribosomal protein uL15m)
- ubi3 (ubiquitin-40S ribosomal protein S31 fusion protein)
- rps602 (40S ribosomal protein eS6)
- ubi5 (ubiquitin-40S ribosomal protein S31 fusion protein)
- rpl31 (60S ribosomal protein eL31)
- rpl6 (60S ribosomal protein eL6)
- rps2802 (40S ribosomal protein eS28)
- rps2401 (40S ribosomal protein eS24)
- rtc6 (mitochondrial 54S ribosomal protein bL36m)
- rpl803 (60S ribosomal protein uL2)
- rpl3702 (60S ribosomal protein eL37)
- rps001 (40S ribosomal protein uS2)
- mrp4 (mitochondrial 37S ribosomal protein uS2m)
- rpl35A01 (60S ribosomal protein eL33)
- rpl401 (60S ribosomal protein uL4)
- rpl15 (60S ribosomal protein eL15)
- rpl3402 (60S ribosomal protein L34)
- rps802 (40S ribosomal protein eS8)
- rpl3601 (60S ribosomal protein L36)
- mrpl4 (mitochondrial 54S ribosomal protein uL29m)
- rps1202 (40S ribosomal protein eS12)
- rpl1801 (60S ribosomal protein L18)
- rps1802 (40S ribosomal protein uS13)
- gta1 (glutamyl-tRNA amidotransferase alpha subunit)
- rpp201 (ribosomal protein P2)
- rpl2501 (60S ribosomal protein uL23)
- sws2 (mitochondrial 37S ribosomal protein uS13m)
- rpl3202 (60S ribosomal protein eL32)
- rpl2502 (60S ribosomal protein uL23)
- rps20 (40S ribosomal protein uS10)
- rsm10 (mitochondrial 37S ribosomal protein uS10m)
- mrp17 (mitochondrial 37S ribosomal protein bS6m)
- rpl3801 (60S ribosomal protein eL38)
- rpl2101 (60S ribosomal protein eL21)
- rpl101 (60S ribosomal protein uL1)
- mrp21 (mitochondrial 37S ribosomal protein bS21m)
- rpl3401 (60S ribosomal protein L34)
- rpl4101 (60S ribosomal protein L41)
- rpl4301 (60S ribosomal protein eL43)
- rpl3703 (60S ribosomal protein eL37)
- rpl29 (60S ribosomal protein eL29 RPL29)
- lrs1 (leucine--tRNA (Leu) ligase Lrs1)
- rpl502 (60S ribosomal protein L5)
- rps002 (40S ribosomal protein S0B)
- mrpl1 (mitochondrial 54S ribosomal protein uL1m)
- mrps9 (mitochondrial 37S ribosomal protein uS9m Mrps9)
- img1 (mitochondrial 54S ribosomal protein bL19m)
- mrps8 (mitochondrial 37S ribosomal protein uS8m)
- rpl2802 (60S ribosomal protein uL15)
- rps3002 (40S ribosomal protein eS30)
- mrps16 (mitochondrial ribosomal protein subunit S16)
- rpl402 (60S ribosomal protein uL4)
- vrs2 (valine--tRNA (Val) ligase Vrs2/Vas2)
- rpl901 (60S ribosomal protein L9)
- rpl39 (60S ribosomal protein eL39 RPL39)
- mrp2 (mitochondrial 37S ribosomal protein uS14m)
- mrpl8 (mitochondrial 54S ribosomal protein bL17m)
- rps1901 (40S ribosomal protein eS19)
- cox1101 (rsm22-cox11 tandem protein cox1101)
- rps2602 (40S ribosomal protein eS26)
- rps1702 (40S ribosomal protein eS17)
- ubi1 (ubiquitin-60S ribosomal protein L40 fusion protein)
- mrps17 (mitochondrial 37S ribosomal protein uS17m)
- rps1101 (40S ribosomal protein uS17)
- rpl35 (60S ribosomal protein L35)
- rpl2301 (60S ribosomal protein L23)
- rps1201 (40S ribosomal protein eS12)
- rpl3802 (60S ribosomal protein eL38)
- var1 (mitochondrial ribosomal small subunit Var1)
- img2 (mitochondrial 54S ribosomal protein mL49)
- rpl902 (60S ribosomal protein L9)
- rps13 (40S ribosomal protein uS15)
- mrpl38 (mitochondrial 54S ribosomal protein uL14m Mrpl38)
- rps1502 (40S ribosomal protein uS19)
- rpl1701 (60S ribosomal protein uL22 RPL17)
- rpl2302 (60S ribosomal protein L23)
- rsm18 (mitochondrial 37S ribosomal protein bS18m)
- mrx14 (mitochondrial 54S ribosomal protein bL34m)
- rps1902 (40S ribosomal protein eS19)
- rps801 (40S ribosomal protein eS8)
- rrf1
- rps2801 (40S ribosomal protein eS28)
- rps1602 (40S ribosomal protein uS9)
- gus1 (glutamate-tRNA ligase)
- rpl501 (60S ribosomal protein uL18)
- rps7 (40S ribosomal protein eS7)
- rps3001 (40S ribosomal protein eS30)
- rps3
- rsm19 (mitochondrial 37S ribosomal protein uS19m)
- rps1102 (40S ribosomal protein uS17)
- vrs1 (valine--tRNA (Val) ligase Vrs1/Vas1)
- rpl1601 (60S ribosomal protein uL13)
- rps1501 (40S ribosomal protein uS19)
- mrpl9 (mitochondrial 54S ribosomal protein uL3m)
- rps901 (40S ribosomal protein S9)
- rps1801 (40S ribosomal protein uS13)
- rpl42 (60S ribosomal protein eL42)
- rpl1902 (60S ribosomal protein L19)
- rpl2801 (60S ribosomal protein uL15)
- mrpl39 (mitochondrial ribosomal protein subunit bL33m)
- rps2202 (40S ribosomal protein uS8)
- cox1102 (rsm22-cox11 tandem protein cox1102)
- mrpl6 (mitochondrial 54S ribosomal protein uL6m)
- rpl14 (60S ribosomal protein eL14)
- rpl1802 (60S ribosomal protein eL18)
- rpp202 (ribosomal protein P2)
- rpl22 (60S ribosomal protein eL22)
- rpl102 (60S ribosomal protein uL1)
- rps2402 (40S ribosomal protein eS24)
- rpp203 (ribosomal protein P2)
- rps601 (40S ribosomal protein S6)
- rps21 (40S ribosomal protein S21)
- mrpl32 (mitochondrial 54S ribosomal protein bL32m)
- yml6 (mitochondrial 54S ribosomal protein uL4m)
- rpl1502 (60S ribosomal protein eL15)
- qrs1 (glutaminyl--tRNA(Gln) ligase Qrs1)
- rpl802 (60S ribosomal protein uL2)
- rpl3201 (60S ribosomal protein L32)
- mrp20 (mitochondrial 54S ribosomal protein uL23m)
- rpl1901 (60S ribosomal protein L19)
- rpl44 (ribosomal L28e protein family domain-containing protein)
- rpl2002 (60S ribosomal protein eL20)
- rpl1602 (60S ribosomal protein uL13)
- ubi2 (ubiquitin-60S ribosomal protein L40 fusion protein)
- mrpl23 (mitochondrial 54S ribosomal protein uL13m)
- rpl2701 (60S ribosomal protein L27)
- rpl2102 (60S ribosomal protein eL21)
- rps2201 (40S ribosomal protein uS8)
- rpl4102 (60S ribosomal protein eL41)
- rpl2702 (60S ribosomal protein eL27)
- rli1 (Fe-sulfur ATPase Rli1)
- rpl35A02 (60S ribosomal protein eL33)
- rpl4302 (60S ribosomal protein eL43)

Genes annotated directly: involved in, IEA; IBA (34):
mrpl40, rps102, rps5, rps401, rpl302, rps402, rpl1202, mrp5, rpl1002, rpl301, rpl1201, mrpl7, new15, rps502, mrpl22, rpl1001, rps23, mrps28, rps1401, rsm7, rpl1102, rps403, rps2, mrps18, mrpl33,
rps101, rps2302, rpl1101, rps1402, mrps12, mrpl19, rps27, mrpl12, mrp7

Genes annotated directly: involved in, IBA (7):
- mrpl27 (mitochondrial ribosomal protein subunit L27)
- hbs1
- mrp11 (mitochondrial 54S ribosomal protein uL10m)
- tef101
- sup35
- tef103
- tef102

Further genes annotated to more specific terms (179):
aco2, ala1, asc1, bot1, cbp7, cbp8, cox24, cpc2, dar2, dhx29, dia4, dom34, drs1, dtd1, efm3, efm6, eft201, eft202, eif21, erf1, fmt1, frs1, frs2, fyv4, gcn20,
gcn3, grs1, gta2, gta3, gtp1, guf1, hel2, hrs1, int6, irs1, ism1, jmj1, krs1, mbf1, mdm28, mef1, mef2, mep33, mhr1, moe1, mpa1, mrf1, mrh5, mrp10, mrp49,
mrp51, mrpl15, mrpl17, mrpl20, mrpl24, mrpl25, mrpl28, mrpl3, mrpl31, mrpl35, mrpl37, mrpl44, mrpl50, mrpl51, mrps26, mrs1, mse1, msf1, msk1, msm1, msw1, mtf2, mti2, mti3, mtq1,
mtq2, mug178, nam9, nrs1, ppr10, ppr4, prs1, psi1, pth1, pth2, pth3, pth4, qtr2, rar1, rkr1, rpl2401, rpl2402, rpl3001, rpl3002, rpl702, rpl8, rpp0, rpp101, rpp102, rpp103,
rps1001, rps1002, rps2501, rps2502, rqc1, rqc2, rqt2, rqt3, rqt4, rsm23, rsm24, rsm25, rsm27, sce3, slm5, slr1, sls1, snr1, SPBC460.02c, SPOM_SPAC24C9.09, SPOM_SPAC29A4.02C, SPOM_SPAC29E6.06C, SPOM_SPAC2F3.16, SPOM_SPAC4G8.09, SPOM_SPAC9.07C,
SPOM_SPBC15D4.13C, SPOM_SPBC16A3.14, SPOM_SPBC18H10.09, SPOM_SPBC24C6.03, SPOM_SPBC3H7.04, SPOM_SPCC1183.02, SPOM_SPCC576.06C, SPOM_SPCC777.17C, SPOM_SPCC825.01, srs1, sui1, sum1, sum3, tae1, tam9, tef3, tef5, tif1, tif11, tif1102, tif211, tif212, tif213, tif222, tif223,
tif224, tif225, tif301, tif302, tif303, tif306, tif307, tif308, tif310, tif313, tif45, tif452, tif471, tif5, tif51, tif512, tif52, tif6, tma19, tma20, tma22, trm7, trs1, tsf1, tuf1,
uri1, wrs1, yrs1, zuo1

GO term: translation
The cellular metabolic process in which a protein is formed, using the sequence of a mature mRNA or circRNA molecule to specify the sequence of amino acids in a polypeptide chain. Translation is mediated by the ribosome, and begins with the formation of a ternary complex between aminoacylated initiator methionine tRNA, GTP, and initiation factor 2, which subsequently associates with the small subunit of the ribosome and an mRNA or circRNA. Translation ends with the release of a polypeptide chain from the ribosome.
Identifier: GO:0006412
Synonyms: protein translation
Parent terms: is a macromolecule biosynthetic process; is a protein metabolic process; part of protein biosynthetic process
Child terms with annotated genes: cytoplasmic translation (240); translational initiation (54); translational elongation (48); translational termination (14); tRNA aminoacylation for protein translation (35); mitochondrial translation (123); maintenance of translational fidelity (5)
